Disease: Hashimoto Disease
Species: Rattus norvegicus
Database: Rat Genome Database disease ontology annotations
Description: Chronic autoimmune thyroiditis, characterized by the presence of high serum thyroid AUTOANTIBODIES; GOITER; and HYPOTHYROIDISM.
Identifier: DOID:9007355
Synonyms: chronic lymphocytic thyroiditis; Hashimoto's disease; Hashimoto's Struma; Hashimoto's syndrome; Hashimoto Struma; Hashimoto Syndrome
Parent terms: is a autoimmune thyroiditis; is a Chronic Thyroiditis
Child terms with annotated genes: Autoimmune Hypothyroidism (1)
Evidence codes: IDA direct assay; ISO sequence orthology

Genes annotated directly (22):
- Bank1 (B-cell scaffold protein with ankyrin repeats 1): susceptibility, ISO PMID:24127308
- C1s (complement C1s): ISO from CTD PMID:11390518
- Cat (catalase): ISO PMID:20204550
- Cd40 (CD40 molecule): ISO PMID:17558708
- Cd40lg (CD40 ligand): ISO PMID:17558708
- Ctla4 (cytotoxic T-lymphocyte-associated protein 4): ISO from ClinVar PMID:25741868 | susceptibility, ISO PMID:18752454
- Fas (Fas cell surface death receptor): severity, ISO PMID:15242568
- Hspd1 (heat shock protein family D (Hsp60) member 1): ISO PMID:9161695
- Icam1 (intercellular adhesion molecule 1): ISO PMID:7626551
- Ifng (interferon gamma): severity, ISO PMID:16820703
- Il6 (interleukin 6): ISO from CTD PMID:16372246; ISO PMID:21235536
- Il6r (interleukin 6 receptor): ISO from CTD PMID:16372246
- Mbl2 (mannose binding lectin 2): susceptibility, ISO PMID:22360648
- Psmb9 (proteasome 20S subunit beta 9): ISO PMID:19924240
- Ptpn22 (protein tyrosine phosphatase, non-receptor type 22): ISO PMID:15719322
- RT1-Ba (RT1 class II, locus Ba): susceptibility, ISO PMID:19254248
- RT1-Bb (RT1 class II, locus Bb): susceptibility, ISO PMID:19254248; ISO PMID:8157715
- RT1-Db1 (RT1 class II, locus Db1): susceptibility, ISO PMID:19254248
- Tg (thyroglobulin): IDA PMID:3052944; ISO PMID:14636875; ISO PMID:21559421; 1 more
- Tnfrsf8 (TNF receptor superfamily member 8): ISO from CTD PMID:16372246
- Tnfsf8 (TNF superfamily member 8): ISO from CTD PMID:16372246
- Tshr (thyroid stimulating hormone receptor): ISO PMID:22673349

Shown not to apply (2):
- Esr2 (estrogen receptor 2): no association, ISO PMID:11180758
- Tg : no association, ISO PMID:18656705
